# ZNF282 (zinc finger protein 282)

Organism: Homo sapiens
Source: ChEA3 tissue library, adipose
Content: genes co-expressed with the factor in samples of this tissue

Co-expressed genes (300):
DDX54, FZR1, CTB-50L17.10, GMEB2, SCYL1, LRRC45, KRABD3, CSNK1G2, SGTA, EVI5L, GALK1, AP2A1, CORO1B, KATNB1, RNF40, ZBTB17, PUSL1, LRWD1, ZNF446, SBF1, TBL3, SCRIB, RABEP2, HSPBP1, PPP1R3F,
RABL6, ZFPM1, TAB1, TRIM28, RHBDD3, HAGHL, NELFB, CIAO3, PPAN, DHX37, POLRMT, AXIN1, TMEM161A, GTF2F1, FBF1, FARSA, THOP1, PANK4, RTKN, ARHGEF18, TRAF7, EPN1, NDOR1, CCDC102A, PFKL,
EIF4G1, TIGD5, FKRP, ESS2, KEAP1, GPSM1, GTF3C1, ATAD3A, CAPN10, ZNF74, SCAP, IRF2BP1, FAAP100, CEP131, NOC4L, DUS3L, TRIM11, PPP6R1, KLHL17, DAPK3, SNAPC4, PGLS, SH3GL1, ZNRD2, DEAF1,
DGCR2, ATP13A1, COPE, ZBTB47, ATP13A2, PPP1R37, RBM10, APC2, PRMT1, LSM14B, E4F1, INTS1, TCF3, ST6GALNAC4, PHRF1, APBA3, RAVER1, DHX34, MARK4, TTLL11, UBE2J2, DVL1, ABHD16B, LONP1, TM9SF4,
OGFR, MAP2K2, LMF2, CTDP1, ATP5MF-PTCD1, DHX30, TRMT2A, ZNF668, TSEN34, NCLN, RPUSD1, RNF215, PPP2R1A, RANGAP1, INPPL1, TUBGCP2, TM9SF1, RNF126, ZNF837, KCTD5, POLD1, YIPF2, DBN1, SMARCA4, DNAJC5,
PPP1R26, THOC6, AP3D1, MGAT4B, SGSM3, INTS11, PITPNM1, ASL, MAP3K10, PIAS4, PACSIN3, FAM53A, CCDC22, PRKCSH, ZDHHC1, LLGL1, NTHL1, NECAB3, ANKRD13B, ZNF579, JMJD4, RRBP1, NACC1, CACTIN, MEN1,
ZNF598, MAN1B1, ZNF628, ZNF787, MPG, JOSD2, TARBP2, LMAN2, LRSAM1, SEPTIN9, MLST8, TMEM250, UBE2M, TMED1, PTDSS2, GNA11, PES1, MIB2, WDR24, TMEM115, MYBBP1A, SH3BP5L, PGAP6, PLCB3, ACOX3,
GNB1L, RAB40C, WDR25, IFT140, SLC22A17, DNAAF5, TBC1D10A, TOR2A, ARMC6, LRRC41, MBD3, CAPN15, CTBP1, STRN4, GMPPA, NECTIN2, SIRT6, RFX1, SCAF1, ALG12, HMG20B, PPIB, TOM1, RUVBL2, PCSK4,
STK11, SPINDOC, EPS8L2, TTLL12, FUZ, HGS, MEX3D, ZNF408, ZNF707, LENG1, LRFN4, PPP4C, RNH1, EXOSC5, ARFRP1, PUF60, GPS1, MON1A, LRP10, PEX11G, DCPS, TXNRD2, AJM1, HPS6, RABAC1,
BTBD2, TEKTIP1, DVL2, ATAD3B, RAB11FIP3, CAVIN3, OSBPL5, MLLT1, ARHGAP39, ZNF771, BAIAP2, CBX6, CEP170B, GSTP1, GLIS1, NTMT1, PROSER2, ABHD8, GJD3, ABL1, DYRK1B, CACNB3, TSC22D4, ADAT3, MED24,
LRRC56, PAFAH1B3, GNB2, GBF1, GAK, REEP4, BSG, YIF1B, UBXN6, ENTPD6, C19orf47, ELK1, RPS6KA4, CBX4, GCN1, AARS2, VAV2, SZRD1, UPF1, NCAPH2, ZNF764, WDR4, SPHK2, ZNF205, RTN2,
KDM4B, AP5Z1, CDAN1, NOL6, B3GALT6, ALDH16A1, CANT1, BOP1, GATAD2A, FBXW9, MAPK12, SHB, DAZAP1, ADCK5, CTU1, ZNF775, TRMT61A, AP1S1, HYAL3, CPTP, SPRN, YIF1A, IRAK1, BCAR1, PIGQ
